Organism: Homo sapiens
Source: Harmonizome
curated annotations of genes with molecular functions

DOLPP1 (dolichyldiphosphatase activity; Catalysis of the reaction: dolichyl diphosphate + H2O = dolichyl phosphate + phosphate. (Gene Ontology, GO_0047874))
KHK (ketohexokinase activity; Catalysis of the reaction: ATP + D-fructose = ADP + D-fructose 1-phosphate. (Gene Ontology, GO_0004454))
PGM2 (phosphopentomutase activity; Catalysis of the reaction: D-ribose 1-phosphate = D-ribose 5-phosphate. (Gene Ontology, GO_0008973))
HIRIP3 (H2A-H2B histone complex chaperone activity)
SLC37A4 (hexose phosphate transmembrane transporter activity; Catalysis of the transfer of hexose phosphate from one side of the membrane to the other. Hexose phosphates is any of a group of monophosphorylated aldoses with a chain of six carbon atoms in the molecule. (Gene Ontology, GO_0015119))
DUSP19 (JUN kinase phosphatase activity; Catalysis of the reaction: JUN kinase serine/threonine/tyrosine phosphate + H2O = JUN kinase serine/threonine/tyrosine + phosphate. (Gene Ontology, GO_0008579))
JAK2 (histone H3Y41 kinase activity)
MCAT (S-malonyltransferase activity; Catalysis of the transfer of a malonyl group to a sulfur atom on the acceptor molecule. (Gene Ontology, GO_0016419))
ALDH1L1, ALDH1L2 (formyltetrahydrofolate dehydrogenase activity; Catalysis of the reaction: 10-formyltetrahydrofolate + H(2)O + NADP(+) = (6S)-5,6,7,8-tetrahydrofolate + CO(2) + H(+) + NADPH. (Gene Ontology, GO_0016155))
AKR1B10 (indanol dehydrogenase activity; Catalysis of the reaction: indan-1-ol + NAD(P)+ = indanone + NAD(P)H + H+. (Gene Ontology, GO_0047718))
SLC35B1, SLC35D3 (UDP-glucose transmembrane transporter activity)
PSPH (L-phosphoserine phosphatase activity)
PROC (pyruvate carboxylase activity; Catalysis of the reaction: ATP + bicarbonate + pyruvate = ADP + 2 H(+) + oxaloacetate + phosphate. (Gene Ontology, GO_0004736))
D2HGDH ((R)-2-hydroxyglutarate dehydrogenase activity; Catalysis of the reaction: (R)-2-hydroxyglutarate + acceptor = 2-oxoglutarate + reduced acceptor. (Gene Ontology, GO_0051990))
MPC1, MPC1L, MPC2, SLC16A11, SLC16A3, SLC16A7 (pyruvate transmembrane transporter activity; Catalysis of the transfer of pyruvate, 2-oxopropanoate, from one side of the membrane to the other. (Gene Ontology, GO_0050833))
BUB1, DCAF1, RPS6KA5 (histone H2A kinase activity)
ACOD1 (dihydroorotase activity; Catalysis of the reaction: (S)-dihydroorotate + H(2)O = N-carbamoyl-L-aspartate + H(+). (Gene Ontology, GO_0004151))
PRKAA1, PRKAA2 (histone H2B kinase activity)
ATM, ATP23, PRKDC (DNA-dependent protein kinase activity; Catalysis of the reaction: ATP + a protein = ADP + a phosphoprotein. This reaction requires the presence of DNA. (Gene Ontology, GO_0004677))
H6PD, UBL4A (glucose-6-phosphate dehydrogenase activity; Catalysis of the reaction: D-glucose 6-phosphate + NADP+ = D-glucono-1,5-lactone 6-phosphate + NADPH + H+. (Gene Ontology, GO_0004345))
TUT1, TUT4, TUT7 (RNA uridylyltransferase activity; Catalysis of the reaction: UTP + RNA(n) = diphosphate + RNA(n+1). (Gene Ontology, GO_0050265))
LRRK2 (GTP-dependent protein kinase activity; Catalysis of the reaction: ATP + a protein serine/threonine = ADP + protein serine/threonine phosphate, dependent on the presence of GTP. (Gene Ontology, GO_0034211))
SLC23A1, SLC2A2, SLC5A1, SLC5A3 (monosaccharide transmembrane transporter activity; Catalysis of the transfer of a monosaccharide from one side of a membrane to the other. (Gene Ontology, GO_0015145))
SLC35D4 (GDP-mannose transmembrane transporter activity)
RPS6KA5 (histone H2AS1 kinase activity)
GK, GK2, GK3, GK5 (glycerol kinase activity; Catalysis of the reaction: ATP + glycerol = sn-glycerol 3-phosphate + ADP + 2 H(+). (Gene Ontology, GO_0004370))
PPP1R3E ([phosphorylase] phosphatase activity)
CRAT (carnitine O-acetyltransferase activity; Catalysis of the reaction: acetyl-CoA + carnitine = (R)-O-acetylcarnitine + CoA. (Gene Ontology, GO_0004092))
MINPP1, PTEN (inositol pentakisphosphate phosphatase activity; Catalysis of the reaction: myo-inositol pentakisphosphate + H2O = myo-inositol tetrakisphosphate + phosphate. (Gene Ontology, GO_0052827))
RNGTT (mRNA guanylyltransferase activity; Catalysis of the reaction: GTP + (5')pp-Pur-mRNA = diphosphate + G(5')ppp-Pur-mRNA; G(5')ppp-Pur-mRNA is mRNA containing a guanosine residue linked 5' through three phosphates to the 5' position of the terminal residue. (Gene Ontology, GO_0004484))

Collection: GO Molecular Function Annotations 2025
